Organism: Homo sapiens
Source: Harmonizome dataset TargetScan Predicted Conserved microRNA Targets
Set type: microRNA
Association: target gene-microRNA associations predicted using conserved miRNA seed sequences
Measurement: association by computational motif search

Genes (138):
- ABCB11 (ATP binding cassette subfamily B member 11)
- PPP4R4 (protein phosphatase 4 regulatory subunit 4)
- CNN3 (calponin 3)
- LDB3 (LIM domain binding 3)
- RELN (reelin)
- RERE (arginine-glutamic acid dipeptide repeats)
- SUB1 (SUB1 regulator of transcription)
- DNAJC15 (DnaJ heat shock protein family (Hsp40) member C15)
- SLC5A7 (solute carrier family 5 member 7)
- CLK3 (CDC like kinase 3)
- USP31 (ubiquitin specific peptidase 31)
- TTN (titin)
- ZNF689 (zinc finger protein 689)
- AXL (AXL receptor tyrosine kinase)
- HDX (highly divergent homeobox)
- THRA (thyroid hormone receptor alpha)
- TGM2 (transglutaminase 2)
- CDH6 (cadherin 6)
- RTN3 (reticulon 3)
- KMT2D (lysine methyltransferase 2D)
- VAPB (VAMP associated protein B and C)
- FNDC3B (fibronectin type III domain containing 3B)
- PCDH17 (protocadherin 17)
- AKAP6 (A-kinase anchoring protein 6)
- NSUN5 (NOP2/Sun RNA methyltransferase 5)
- PAX7 (paired box 7)
- ETV5 (ETS variant transcription factor 5)
- OSBPL7 (oxysterol binding protein like 7)
- CTNNB1 (catenin beta 1)
- MIPOL1 (mirror-image polydactyly 1)
- CCT6A (chaperonin containing TCP1 subunit 6A)
- ASB7 (ankyrin repeat and SOCS box containing 7)
- TASOR (transcription activation suppressor)
- SIRAL1 (SIR2 antiphage like 1)
- WDR26 (WD repeat domain 26)
- BDKRB2 (bradykinin receptor B2)
- PAPOLB (poly(A) polymerase beta)
- HDAC4 (histone deacetylase 4)
- MPPED2 (metallophosphoesterase domain containing 2)
- SEMA7A (semaphorin 7A (JohnMiltonHagen blood group))
- NCAM2 (neural cell adhesion molecule 2)
- ORC5 (origin recognition complex subunit 5)
- HOXA5 (homeobox A5)
- ZNF207 (zinc finger protein 207)
- PTCH1 (patched 1)
- FUBP3 (far upstream element binding protein 3)
- SIN3A (SIN3 transcription regulator family member A)
- EOGT (EGF domain specific O-linked N-acetylglucosamine transferase)
- TUB (TUB bipartite transcription factor)
- RNF14 (ring finger protein 14)
- SLC32A1 (solute carrier family 32 member 1)
- GJC1 (gap junction protein gamma 1)
- PPP1R12A (protein phosphatase 1 regulatory subunit 12A)
- JMJD6 (jumonji domain containing 6, arginine demethylase and lysine hydroxylase)
- TRIOBP (TRIO and F-actin binding protein)
- RAB2A (RAB2A, member RAS oncogene family)
- CEP85L (centrosomal protein 85L)
- RAB3D (RAB3D, member RAS oncogene family)
- KIAA1671 (KIAA1671)
- GATAD2B (GATA zinc finger domain containing 2B)
- PHACTR4 (phosphatase and actin regulator 4)
- GDI2 (GDP dissociation inhibitor 2)
- PLEKHA8 (pleckstrin homology domain containing A8)
- PCDH18 (protocadherin 18)
- USP15 (ubiquitin specific peptidase 15)
- PTPN3 (protein tyrosine phosphatase non-receptor type 3)
- CALM3 (calmodulin 3)
- SOX8 (SRY-box transcription factor 8)
- SLC25A25 (solute carrier family 25 member 25)
- PARVA (parvin alpha)
- ZC3H12C (zinc finger CCCH-type containing 12C)
- SATB2 (SATB homeobox 2)
- SOCS7 (suppressor of cytokine signaling 7)
- IKZF4 (IKAROS family zinc finger 4)
- KMT5A (lysine methyltransferase 5A)
- NBL1 (NBL1, DAN family BMP antagonist)
- MICOS10-NBL1 (MICOS10-NBL1 readthrough)
- MARCKS (myristoylated alanine rich protein kinase C substrate)
- PLPP3 (phospholipid phosphatase 3)
- TBX15 (T-box transcription factor 15)
- ITPK1 (inositol-tetrakisphosphate 1-kinase)
- LTBR (lymphotoxin beta receptor)
- UBASH3B (ubiquitin associated and SH3 domain containing B)
- DDX3X (DEAD-box helicase 3 X-linked)
- RNF44 (ring finger protein 44)
- TAGLN (transgelin)
- SHC4 (SHC adaptor protein 4)
- PAK1 (p21 (RAC1) activated kinase 1)
- CXCL9 (C-X-C motif chemokine ligand 9)
- CDC14B (cell division cycle 14B)
- MAP3K20 (mitogen-activated protein kinase kinase kinase 20)
- SPTBN1 (spectrin beta, non-erythrocytic 1)
- MYRF (myelin regulatory factor)
- TCF7 (transcription factor 7)
- TYRO3 (TYRO3 protein tyrosine kinase)
- RAB22A (RAB22A, member RAS oncogene family)
- MCHR1 (melanin concentrating hormone receptor 1)
- ANTXR1 (ANTXR cell adhesion molecule 1)
- GPC6 (glypican 6)
- THUMPD1 (THUMP domain 1 NAT10 acetyltransferase adaptor)
- C2CD2 (C2 calcium dependent domain containing 2)
- OSBPL11 (oxysterol binding protein like 11)
- CEP170 (centrosomal protein 170)
- NCKIPSD (NCK interacting protein with SH3 domain)
- ESPN (espin)
- CAPN6 (calpain 6)
- HELZ (helicase with zinc finger)
- RANBP10 (RAN binding protein 10)
- SEMA6C (semaphorin 6C)
- IQCK (IQ motif containing K)
- KMT2C (lysine methyltransferase 2C)
- BMPR2 (bone morphogenetic protein receptor type 2)
- E2F3 (E2F transcription factor 3)
- NOVA1 (NOVA alternative splicing regulator 1)
- ZFHX4 (zinc finger homeobox 4)
- AFDN (afadin, adherens junction formation factor)
- LIMD2 (LIM domain containing 2)
- SKI (SKI proto-oncogene)
- TET3 (tet methylcytosine dioxygenase 3)
- TPD52 (tumor protein D52)
- TRIQK (triple QxxK/R motif containing)
- GPR107 (G protein-coupled receptor 107)
- OPCML (opioid binding protein/cell adhesion molecule like)
- ZIC1 (Zic family zinc finger 1)
- ERC1 (ELKS/RAB6-interacting/CAST family member 1)
- ZNF518A (zinc finger protein 518A)
- GFRA1 (GDNF family receptor alpha 1)
- HIF3A (hypoxia inducible factor 3 subunit alpha)
- BCL2 (BCL2 apoptosis regulator)
- TRPS1 (transcriptional repressor GATA binding 1)
- ENTPD1 (ectonucleoside triphosphate diphosphohydrolase 1)
- GPR83 (G protein-coupled receptor 83)
- EIF5 (eukaryotic translation initiation factor 5)
- SARM1 (sterile alpha and TIR motif containing 1)
- KPNA1 (karyopherin subunit alpha 1)
- RORA (RAR related orphan receptor A)
- WASF2 (WASP family member 2)
- AFF2 (ALF transcription elongation factor 2)

Gene set: hsa-miR-4453
Link: http://www.targetscan.org/cgi-bin/targetscan/vert_70/targetscan.cgi?mirg=hsa-miR-4453
